# C4-dicarboxylate transport (GO:0015740)

Organism: Danio rerio
Source: FishEnrichr library GO Biological Process 2018
Set type: genes annotated to a Gene Ontology biological process

Genes (10):
si:ch1073-100f3, slc25a10b, slc25a12, slc25a13, slc25a14, slc25a18, slc25a22a, slc25a22b, slc25a55a, slc25a55b
